Compound: L-779450
Species: Homo sapiens
Database: Probes & Drugs

Targets (12):
- ACVR1B (activin A receptor type 1B): inhibitor; biochemical pActivity 6.01
- BRAF (B-Raf proto-oncogene, serine/threonine kinase): inhibitor; biochemical pActivity 8.0
- COQ8A (coenzyme Q8A): inhibitor; biochemical pActivity 6.43
- DDR1 (discoidin domain receptor tyrosine kinase 1): inhibitor; biochemical pActivity 5.73
- MAPKAPK2 (MAPK activated protein kinase 2): inhibitor; biochemical pActivity 5.77
- PKN3 (protein kinase N3): inhibitor; biochemical pActivity 5.99
- RAF1 (Raf-1 proto-oncogene, serine/threonine kinase): inhibitor; biochemical pActivity 8.85
- RIPK2 (receptor interacting serine/threonine kinase 2): inhibitor; biochemical pActivity 6.72
- SPR (sepiapterin reductase): inhibitor; biochemical pActivity 6.37
- TESK2 (testis associated actin remodelling kinase 2): inhibitor; biochemical pActivity 5.83
- TGFBR2 (transforming growth factor beta receptor 2): inhibitor; biochemical pActivity 5.69
- TTK (TTK protein kinase): inhibitor; biochemical pActivity 5.8
